RAR related orphan receptors (ROR)
Homo sapiens, HGNC gene groups

Identifier: HGNC group 2082
Parent terms: subgroup of Nuclear hormone receptors (NR)

Members (3):
- RORB (RAR related orphan receptor B)
- RORC (RAR related orphan receptor C)
- RORA (RAR related orphan receptor A)
